Organism: Saccharomyces cerevisiae
Source: GenAge model organisms

Genes (349):
- AAC3: manipulation: lifespan increase up to 15%
- AAG1: manipulation: lifespan increase up to 30%
- AAH1: manipulation: lifespan increase
- ABP1: manipulation: lifespan increase and decrease
- ACB1: manipulation: lifespan increase
- ACO2: manipulation: lifespan increase and decrease
- ADE1 (phosphoribosylaminoimidazolesuccinocarboxamide synthase): manipulation: lifespan increase
- ADE12: manipulation: lifespan increase
- ADE2: manipulation: lifespan increase
- ADE3: manipulation: lifespan increase and decrease
- ADE4: manipulation: lifespan increase
- ADE57: manipulation: lifespan increase
- ADE6: manipulation: lifespan increase
- ADH1: manipulation: lifespan increase up to 20%
- ADH2: manipulation: lifespan increase and decrease
- AEP1: manipulation: lifespan increase and decrease
- AFG3: manipulation: lifespan increase up to 20%
- AGC1: manipulation: lifespan increase up to 30%
- AGP1: manipulation: lifespan increase
- AKL1 (serine/threonine protein kinase AKL1): manipulation: lifespan increase up to 20%
- ALD4: manipulation: lifespan increase up to 50%
- ALD6: manipulation: lifespan increase
- ALG12: manipulation: lifespan increase up to 25%
- ALG3: manipulation: lifespan increase up to 10%
- ALG5: manipulation: lifespan increase up to 50%
- ALG6: manipulation: lifespan increase up to 15%
- AMD1: manipulation: lifespan increase
- ANY1: manipulation: lifespan increase up to 30%
- APT1: manipulation: lifespan increase
- ARK1: manipulation: lifespan increase and decrease
- ATP1: manipulation: lifespan increase and decrease
- ATP3: manipulation: lifespan increase up to 50%
- BAS1: manipulation: lifespan increase up to 30%
- BNA2: manipulation: lifespan increase
- BOI2: manipulation: lifespan increase up to 25%
- BPT1: manipulation: lifespan increase up to 20%
- BRE5: manipulation: lifespan increase and decrease
- BSC1: manipulation: lifespan increase up to 20%
- BST1: manipulation: lifespan increase up to 25%
- BUG1: manipulation: lifespan increase and decrease
- CAN1 (arginine permease CAN1): manipulation: lifespan increase up to 30%
- CBP6: manipulation: lifespan increase up to 25%
- CBS1: manipulation: lifespan increase up to 37%
- CDC25: manipulation: lifespan increase up to 50%
- CDC6: manipulation: lifespan increase up to 20%
- CHD1: manipulation: lifespan increase and decrease
- CKA2: manipulation: lifespan increase
- CLN3: manipulation: lifespan decrease
- CRC1: manipulation: lifespan increase up to 25%
- CSR2: manipulation: lifespan increase
- CST26: manipulation: lifespan increase up to 40%
- CTA1 (catalase A): manipulation: lifespan increase and decrease
- CTH1: manipulation: lifespan increase up to 20%
- CYR1: manipulation: lifespan increase up to 90%
- CYS4: manipulation: lifespan increase up to 50%
- CYT1: manipulation: lifespan increase and decrease
- DAS2: manipulation: lifespan increase up to 25%
- DBP3: manipulation: lifespan increase up to 35%
- DCK1: manipulation: lifespan increase up to 25%
- DCW1: manipulation: lifespan increase
- DER1 (derlin): manipulation: lifespan increase up to 16%
- DIE2: manipulation: lifespan increase up to 50%
- DLS1 (Dls1p): manipulation: lifespan increase up to 20%
- DNF1: manipulation: lifespan increase up to 50%
- DNM1: manipulation: lifespan increase
- DSS1: manipulation: lifespan increase and decrease
- DUG1: manipulation: lifespan increase
- ELP3: manipulation: lifespan increase
- ELP4: manipulation: lifespan increase up to 30%
- EMI1: manipulation: lifespan increase and decrease
- EOS1: manipulation: lifespan increase up to 24%
- ERO1: manipulation: lifespan increase up to 28%
- ERV2: manipulation: lifespan increase
- EUG1: manipulation: lifespan increase and decrease
- FAR10: manipulation: lifespan increase
- FAR7: manipulation: lifespan increase and decrease
- FAR8: manipulation: lifespan increase
- FBP1: manipulation: lifespan decrease
- FCY1: manipulation: lifespan increase
- FCY2: manipulation: lifespan increase
- FCY21: manipulation: lifespan increase
- FIS1: manipulation: lifespan increase and decrease
- FOB1: manipulation: lifespan increase up to 50%
- FRE6: manipulation: lifespan increase up to 14%
- FZF1: manipulation: lifespan increase up to 66%
- GCN2: manipulation: lifespan increase and decrease
- GCN4: manipulation: lifespan increase and decrease
- GIS1: manipulation: lifespan increase up to 25%
- GLN3: manipulation: lifespan increase and decrease
- GPA2: manipulation: lifespan increase and decrease
- GPR1: manipulation: lifespan increase up to 50%
- GRE3: manipulation: lifespan increase up to 100%
- HDA1: manipulation: lifespan increase
- HES1: manipulation: lifespan decrease up to 25%
- HIR1: manipulation: lifespan increase and decrease
- HIR2: manipulation: lifespan increase and decrease
- HIR3: manipulation: lifespan increase and decrease
- HMT1: manipulation: lifespan increase up to 50%
- HNM1: manipulation: lifespan increase
- HPT1: manipulation: lifespan increase
- HRB1: manipulation: lifespan increase up to 20%
- HRD1: manipulation: lifespan increase and decrease
- HSE1 (ESCRT-0 subunit protein HSE1): manipulation: lifespan increase and decrease
- HXK2: manipulation: lifespan increase up to 50%
- IBA57: manipulation: lifespan increase up to 50%
- IDH1: manipulation: lifespan increase up to 15%
- IDH2: manipulation: lifespan increase up to 30%
- IDP1: manipulation: lifespan increase up to 15%
- IDP2: manipulation: lifespan increase and decrease
- IDP3: manipulation: lifespan increase and decrease
- IKI3: manipulation: lifespan increase
- IMG1: manipulation: lifespan increase up to 23%
- IMG2: manipulation: lifespan increase up to 28%
- INM1: manipulation: lifespan increase and decrease
- INP51: manipulation: lifespan increase up to 10%
- INP54: manipulation: lifespan increase and decrease
- IPK1: manipulation: lifespan increase up to 40%
- IPT1 (inositolphosphotransferase): manipulation: lifespan increase and decrease
- ISM1: manipulation: lifespan increase and decrease
- ISW1: manipulation: lifespan increase and decrease
- ISW2: manipulation: lifespan increase up to 24%
- ITC1: manipulation: lifespan increase up to 18%
- KAR3: manipulation: lifespan increase up to 55%
- LAG1: manipulation: lifespan increase up to 50%
- LCB3: manipulation: lifespan increase
- LCL1: manipulation: lifespan increase
- LCL2: manipulation: lifespan increase
- LCL3: manipulation: lifespan increase
- LEU2: manipulation: lifespan increase
- LEU3: manipulation: lifespan increase
- LIN1: manipulation: lifespan increase up to 40%
- LOC1: manipulation: lifespan increase up to 40%
- LSB1: manipulation: lifespan increase up to 30%
- LSB3: manipulation: lifespan increase up to 40%
- LSB6: manipulation: lifespan increase up to 50%
- LYS12: manipulation: lifespan increase
- LYS9: manipulation: lifespan increase and decrease
- MAD2: manipulation: lifespan increase up to 50%
- MBA1: manipulation: lifespan increase and decrease
- MEP2: manipulation: lifespan increase
- MEP3 (ammonium permease MEP3): manipulation: lifespan increase
- MET14: manipulation: lifespan increase
- MET16: manipulation: lifespan increase
- MET17: manipulation: lifespan increase up to 100%
- MET2: manipulation: lifespan increase and decrease
- MIG1: manipulation: lifespan decrease
- MIR1: manipulation: lifespan increase up to 25%
- MKS1: manipulation: lifespan increase and decrease
- MNN1: manipulation: lifespan increase up to 15%
- MNN2: manipulation: lifespan increase up to 16%
- MNS1: manipulation: lifespan increase
- MPD1: manipulation: lifespan increase up to 17%
- MRPL33: manipulation: lifespan increase up to 16%
- MRPL4: manipulation: lifespan increase and decrease
- MRPL40: manipulation: lifespan increase up to 21%
- MRPL49: manipulation: lifespan increase up to 25%
- MRX14: manipulation: lifespan increase up to 12%
- MSK1: manipulation: lifespan increase up to 12%
- MSW1: manipulation: lifespan increase and decrease
- MTC4: manipulation: lifespan increase and decrease
- MTD1: manipulation: lifespan increase
- MTM1: manipulation: lifespan increase and decrease
- MUB1: manipulation: lifespan increase up to 29%
- MUM2: manipulation: lifespan increase
- NAT4: manipulation: lifespan increase up to 21%
- NMD4: manipulation: lifespan increase and decrease
- NMT1 (glycylpeptide N-tetradecanoyltransferase NMT1): manipulation: lifespan increase up to 50%
- NNK1: manipulation: lifespan increase
- NST1: manipulation: lifespan increase and decrease
- OM45: manipulation: lifespan increase
- OPT2: manipulation: lifespan increase up to 23%
- OST3: manipulation: lifespan increase up to 20%
- PCH2: manipulation: lifespan increase up to 50%
- PCL7: manipulation: lifespan increase
- PDR18: manipulation: lifespan increase
- PDX3: manipulation: lifespan increase up to 50%
- PET127: manipulation: lifespan increase up to 35%
- PET309 (Pet309p): manipulation: lifespan increase up to 25%
- PEX25: manipulation: lifespan increase
- PEX9: manipulation: lifespan increase up to 35%
- PHD1: manipulation: lifespan increase up to 20%
- PHO89: manipulation: lifespan increase up to 50%
- PIB1: manipulation: lifespan increase up to 25%
- PIN3: manipulation: lifespan increase up to 15%
- PKH1: manipulation: lifespan increase up to 15%
- PKH2: manipulation: lifespan increase up to 20%
- PKH3: manipulation: lifespan increase up to 10%
- PMR1: manipulation: lifespan increase up to 40%
- PMT5: manipulation: lifespan increase up to 21%
- PMT7: manipulation: lifespan increase up to 30%
- PRK1: manipulation: lifespan increase up to 30%
- PRS3: manipulation: lifespan increase up to 50%
- PST2 (flavodoxin-like fold family protein): manipulation: lifespan increase up to 36%
- PXL1: manipulation: lifespan increase
- RAD34: manipulation: lifespan increase up to 30%
- RAD55: manipulation: lifespan increase and decrease
- RAS1: manipulation: lifespan increase up to 23%
- RCM1: manipulation: lifespan increase
- RCR2: manipulation: lifespan increase up to 18%
- RCY1: manipulation: lifespan increase
- REC8: manipulation: lifespan increase up to 20%
- REI1: manipulation: lifespan increase up to 40%
- RFX1: manipulation: lifespan increase up to 20%
- RGS2: manipulation: lifespan increase up to 35%
- RGT1: manipulation: lifespan increase
- RGT2: manipulation: lifespan increase
- RIM1: manipulation: lifespan increase up to 20%
- RIM8: manipulation: lifespan increase and decrease
- RIP1: manipulation: lifespan increase up to 15%
- RNH201: manipulation: lifespan increase up to 50%
- ROM2 (Rho family guanine nucleotide exchange factor ROM2): manipulation: lifespan increase up to 50%
- RPD3: manipulation: lifespan increase up to 41%
- RPL10: manipulation: lifespan increase up to 24%
- RPL12A: manipulation: lifespan increase up to 35%
- RPL12B: manipulation: lifespan increase up to 20%
- RPL13A: manipulation: lifespan increase up to 30%
- RPL16B: manipulation: lifespan increase up to 23%
- RPL19A: manipulation: lifespan increase up to 50%
- RPL19B: manipulation: lifespan increase up to 20%
- RPL1B: manipulation: lifespan increase up to 20%
- RPL20B: manipulation: lifespan increase up to 50%
- RPL21A (60S ribosomal protein eL21 RPL21A): manipulation: lifespan increase up to 30%
- RPL21B (60S ribosomal protein eL21 RPL21B): manipulation: lifespan increase up to 50%
- RPL22A: manipulation: lifespan increase up to 90%
- RPL23A: manipulation: lifespan increase up to 40%
- RPL26A (60S ribosomal protein uL24 RPL26A): manipulation: lifespan increase up to 22%
- RPL29: manipulation: lifespan increase up to 35%
- RPL2B: manipulation: lifespan increase up to 38%
- RPL31A: manipulation: lifespan increase and decrease
- RPL33B (60S ribosomal protein eL33 RPL33B): manipulation: lifespan increase up to 15%
- RPL34B: manipulation: lifespan increase up to 60%
- RPL35A: manipulation: lifespan increase up to 41%
- RPL35B: manipulation: lifespan increase up to 25%
- RPL37B: manipulation: lifespan increase up to 35%
- RPL43B: manipulation: lifespan increase up to 30%
- RPL4A: manipulation: lifespan increase up to 20%
- RPL6B: manipulation: lifespan increase up to 40%
- RPL7A: manipulation: lifespan increase up to 40%
- RPL8B: manipulation: lifespan increase up to 25%
- RPL9A: manipulation: lifespan increase up to 30%
- RPL9B: manipulation: lifespan increase up to 30%
- RPO31: manipulation: lifespan increase
- RPP1B (ribosomal protein P1 RPP1B): manipulation: lifespan increase up to 40%
- RPP2A: manipulation: lifespan increase and decrease
- RPP2B: manipulation: lifespan increase up to 55%
- RPS10B: manipulation: lifespan increase
- RPS11A: manipulation: lifespan increase up to 30%
- RPS12: manipulation: lifespan increase up to 38%
- RPS18A: manipulation: lifespan increase up to 15%
- RPS18B: manipulation: lifespan increase up to 15%
- RPS24A: manipulation: lifespan increase and decrease
- RPS26B: manipulation: lifespan increase up to 20%
- RPS4B: manipulation: lifespan increase and decrease
- RPS6A: manipulation: lifespan increase up to 30%
- RPS6B: manipulation: lifespan increase up to 45%
- RTG3: manipulation: lifespan increase
- RTN1: manipulation: lifespan increase and decrease
- RVS161: manipulation: lifespan increase and decrease
- SAM1: manipulation: lifespan increase up to 20%
- SAS3: manipulation: lifespan increase
- SAS4: manipulation: lifespan increase
- SCH9: manipulation: lifespan increase up to 300%
- SCP1: manipulation: lifespan increase up to 65%
- SCP160: manipulation: lifespan increase and decrease
- SDH1: manipulation: lifespan increase up to 25%
- SDH2: manipulation: lifespan increase up to 21%
- SDH5: manipulation: lifespan increase up to 28%
- SDP1: manipulation: lifespan increase up to 25%
- SDS23: manipulation: lifespan increase
- SEC28: manipulation: lifespan increase up to 20%
- SEG2: manipulation: lifespan increase up to 20%
- SET2: manipulation: lifespan increase and decrease
- SFL1: manipulation: lifespan increase
- SGF11: manipulation: lifespan increase up to 26%
- SHM1: manipulation: lifespan increase and decrease
- SHM2: manipulation: lifespan increase and decrease
- SIR4: manipulation: lifespan increase and decrease
- SIS2: manipulation: lifespan increase up to 50%
- SKN1: manipulation: lifespan increase up to 60%
- SLX8: manipulation: lifespan increase and decrease
- SNA3: manipulation: lifespan increase up to 27%
- SNF1: manipulation: lifespan increase and decrease
- SNF3: manipulation: lifespan increase
- SNF4: manipulation: lifespan increase up to 20%
- SNX3 (Snx3p): manipulation: lifespan increase
- SNX41: manipulation: lifespan increase
- SOK1: manipulation: lifespan increase up to 50%
- SOV1: manipulation: lifespan increase up to 30%
- SPO22: manipulation: lifespan increase
- SPS1: manipulation: lifespan increase up to 25%
- SPT4: manipulation: lifespan increase up to 40%
- SSA3: manipulation: lifespan increase up to 50%
- SSC1 (Hsp70 family ATPase SSC1): manipulation: lifespan increase up to 40%
- SSF1: manipulation: lifespan increase and decrease
- SUV3: manipulation: lifespan increase up to 25%
- SWC3: manipulation: lifespan increase and decrease
- SWI5: manipulation: lifespan increase up to 20%
- TAF14 (TATA-binding protein-associated factor TAF14): manipulation: lifespan increase and decrease
- TAL1: manipulation: lifespan increase up to 20%
- TAT2: manipulation: lifespan increase up to 23%
- TCB3: manipulation: lifespan increase up to 18%
- TDH2: manipulation: lifespan increase up to 29%
- TGL3: manipulation: lifespan increase
- TIF1: manipulation: lifespan increase and decrease
- TIF2: manipulation: lifespan increase and decrease
- TIF4631: manipulation: lifespan increase up to 20%
- TIF4632 (translation initiation factor eIF4G): manipulation: lifespan increase up to 20%
- TIS11: manipulation: lifespan increase up to 30%
- TLD1: manipulation: lifespan increase up to 20%
- TMA19: manipulation: lifespan increase up to 30%
- TOM1: manipulation: lifespan increase up to 30%
- TOR1: manipulation: lifespan increase up to 30%
- TOS3: manipulation: lifespan increase and decrease
- TOS8: manipulation: lifespan increase and decrease
- TPK2: manipulation: lifespan increase up to 25%
- TRM9: manipulation: lifespan increase
- UAF30: manipulation: lifespan increase
- UBC12: manipulation: lifespan increase up to 50%
- UBR2: manipulation: lifespan increase up to 67%
- UBX2: manipulation: lifespan increase up to 24%
- UGA1: manipulation: lifespan increase up to 50%
- UGA3: manipulation: lifespan increase up to 75%
- URE2: manipulation: lifespan increase up to 20%
- URH1: manipulation: lifespan increase up to 24%
- USV1: manipulation: lifespan increase
- UTH1: manipulation: lifespan increase up to 15%
- VBA5: manipulation: lifespan increase
- VHS1: manipulation: lifespan increase and decrease
- VID30: manipulation: lifespan increase and decrease
- VPH1: manipulation: lifespan increase and decrease
- VPS5 (sorting nexin 1): manipulation: lifespan increase
- VPS70: manipulation: lifespan increase
- VPS75: manipulation: lifespan increase
- YDC1: manipulation: lifespan increase and decrease
- YDR124W: manipulation: lifespan increase and decrease
- YDR248C: manipulation: lifespan increase up to 20%
- YER186C: manipulation: lifespan increase up to 30%
- YER187W: manipulation: lifespan increase up to 30%
- YGL235W: manipulation: lifespan increase and decrease
- YGR130C: manipulation: lifespan increase up to 30%
- YOR012W (uncharacterized protein): manipulation: lifespan increase
- YPT6: manipulation: lifespan increase up to 30%
- YSC84: manipulation: lifespan increase up to 25%
- YTA7: manipulation: lifespan increase up to 50%
- YUR1: manipulation: lifespan increase up to 19%
- YVH1: manipulation: lifespan increase up to 50%
- ZDS1: manipulation: lifespan increase up to 37%
- ZTA1: manipulation: lifespan increase and decrease
- ZWF1: manipulation: lifespan increase

Gene set: Anti-Longevity genes
